chronic nk-cell lymphocytosis
Homo sapiens, Harmonizome dataset DISEASES Text-mining Gene-Disease Association Evidence Scores

Set type: disease
Association: gene-disease associations from automated text-mining of biomedical literature
Measurement: association by text-mining

Genes (8):
- CXCR1 (C-X-C motif chemokine receptor 1)
- NCAM1 (neural cell adhesion molecule 1)
- B3GAT1 (beta-1,3-glucuronyltransferase 1)
- CCR5 (C-C motif chemokine receptor 5)
- FUT4 (fucosyltransferase 4)
- CCL3 (C-C motif chemokine ligand 3)
- ITGAM (integrin subunit alpha M)
- FASLG (Fas ligand)
